# proteolysis involved in cellular protein catabolic process

Organism: Mus musculus
Source: miEAA, miRPathDB GO Biological process mature

microRNAs (2):
- mmu-miR-1960
- mmu-miR-682
